Signaling: small GTPase: Rab
Caenorhabditis elegans, WormCat

Genes (34):
- rabn-5 (FYVE-type domain-containing protein)
- rab-19 (Ras-related protein Rab-43)
- rab-1 (RAB family)
- rab-37 (RAB family)
- rab-28 (Ras-related protein Rab-28)
- rfip-2 (FIP-RBD domain-containing protein)
- rin-1 (Protein kinase domain-containing protein;Protein sprint;Rab-GAP TBC domain-containing protein;SH2 domain-containing protein;TLDc domain-containing protein;VPS9 domain-containing protein)
- C52B11.5 (NF-kappa-B inhibitor-interacting Ras-like protein 1)
- rab-30 (Ras-related protein Rab-30)
- M57.2 (Geranylgeranyl transferase type-2 subunit alpha;Protein geranylgeranyltransferase type II)
- rbg-2 (Rab3 GTPase-activating protein regulatory subunit)
- rab-39 (Ras-related protein rab-39)
- rab-11.2 (Ras-related protein Rab-25)
- rab-21 (Ras-related protein Rab-21)
- rabr-1 (RAB family)
- rbg-3 (Rab-GAP TBC domain-containing protein)
- rilp-1 (RILP-like protein 1)
- rimb-1 (Variant SH3 domain protein)
- rab-35 (Ras-related protein Rab-35)
- unc-108 (Ras-related protein Rab-2)
- C56E6.2 (Ras-related protein Rab-21)
- rep-1 (Rab proteins geranylgeranyltransferase component A 1)
- rabi-1 (GDP/GTP exchange factor Sec2 N-terminal domain-containing protein)
- rab-8 (Ras-related protein Rab-8A)
- rbg-1 (Rab3 GTPase-activating protein catalytic subunit)
- M01F1.9 (Arrestin_N domain-containing protein)
- ZK970.8 (Mss4 protein)
- mdt-9 (Guanine nucleotide exchange factor MSS4)
- rab-33 (Ras-related protein Rab-33)
- glo-1 (Ras-related protein Rab)
- R06F6.8 (Guanine nucleotide exchange factor subunit R06F6.8)
- rabr-4 (Ras-related protein Rab-2A)
- rund-1 (RUN domain-containing protein)
- rab-18 (Ras-related protein Rab-18)
